# 2-methylisocitrate dehydratase activity

Organism: Pseudomonas aeruginosa PAO1
Source: Gene Ontology annotations
Aspect: molecular function
Evidence codes: IBA biological aspect of ancestor; IEA electronic annotation; ISS sequence or structural similarity

Catalysis of the reaction: (2S,3R)-3-hydroxybutane-1,2,3-tricarboxylate = cis-2-methylaconitate + H2O.

Genes annotated directly (2):
- acnA (aconitate hydratase): enables, IEA; ISS
- acnB (aconitate hydratase B): enables, IEA; ISS; IBA

Identifier: GO:0047456
Parent terms: is a hydro-lyase activity
